Organism: Homo sapiens
Source: TISSUES (Jensen lab), knowledge channel; confidence from 1 to 5
Aspect: BrendaTissueOBO

Genes annotated directly (1):
- EEF1B2 (eukaryotic translation elongation factor 1 beta 2): confidence 4, UniProtKB-RC

Term: granulosa cell
One of the estrogen-secreting cells of the epithelial lining of a graafian follicle or its follicular precursor.
Identifier: BTO:0000542
Parent terms: part of mature ovarian follicle; part of immature ovarian follicle
